Phenotype: autophagy: absent (sirolimus)
Species: Saccharomyces cerevisiae S288C
Database: Saccharomyces Genome Database phenotype annotations
Parent terms: is a autophagy: absent

Genes whose perturbation gives this phenotype (1):
- ATG1 (serine/threonine protein kinase ATG1): null, classical genetics, no cleavage of GFP-Atg8, Pho8Δ60 activity, increased GFP-Atg8 in cytosol observed 18-24 hours after  PMID:31936125
